Transcription factor: ELK1 (ETS transcription factor ELK1)
Species: Homo sapiens
Database: ChEA3 tissue library, endocrine glands
Content: genes co-expressed with the factor in samples of this tissue

Co-expressed genes (300):
DLX2, ADNP2, CBARP, ZNF670, SIRT1, TEX10, THAP1, SNAPC1, KPNA4, GEM, PI4K2A, RLF, CCNT1, PLD6, KYAT1, HRH1, MAFG, SLC3A2, SRP72P2, DOHH, PEA15, CDK5R1, TCF24, AC006355.3, HEXB,
ELL, CBX5P1, ZNF207, RP11-392O18.2, AC004945.1, RP11-737O24.3, PPP1R15A, RNF114, ATP6V0D1, ZNF35, OVGP1, ZNF322P1, MAP3K19, GLA, SACK1G, MXD1, CBL, SNX8, LRRC8E, ZNF878, NEMP1, ARL5B, GPATCH3, GAS2L3, UAP1L1,
CREBRF, LY96, HMGB1P14, GPR176, RPL12P24, LCORL, ZSCAN20, M6PR, NEU1, RP11-45M22.4, MARK2P8, SLC7A5P1, SPATA25, TNFSF9, RP11-393I2.2, ATG14, MIMS1, ATG12, RPL7AP65, RP11-18B3.2, DNA2, MTND5P26, RP11-456P18.2, AP5Z1, GAD2,
ZNF654, IQCJ-SCHIP1, TMED7-TICAM2, RBM27, NOC3L, SLC35A2, TFAP2E, ZNF281, RP11-397P13.6, TMPRSS15, POU5F1P4, AOC2, ETF1, CTD-2540L5.9, TET3, NPM1P26, RP11-544O24.2, TRPM7, PPRC1, RELT, ZNF317, CTSA, NFKBIB, RP11-575G13.2, RASAL2,
RRAGC, POLR3D, SRFBP1, B3GNT5, CHRM4, SNX16, RP11-529H22.1, ZFYVE26, PLEKHF2, GBA1, SCYL2, FBXO28, UBR4, FASTKD5, EPG5, MYSM1, TAF9, RBM15, TMEM38B, LATS2, NUFIP2, ATG3, NUP58, OSTM1, EIF5A2,
CTD-2410N18.5, VPS18, WDR49, MED1, ADAM11, PUM1, ZSWIM4, STX3, QSOX2, AC007919.18, MTND4P32, SQSTM1, NFIL3, GALR2, USP36, DVL2, TUFT1, SLC7A5P2, ZFYVE1, RP11-536L3.4, COX6A1P2, ADCY10, ARL8B, PLAGL2, MEX3C,
RBM12, ATP6V1B2, SEC61A2, CTNS, DIAPH3, RP11-767N6.2, AC007279.2, TOR1B, TATDN1P1, SH2D5, CLCF1, ADAM21, MAP7D2, SMCR8, MIPEPP1, LYPD1, TXLNG, PIP4P1, CELF1, ZBTB40, SLC23A1, SNAI1, RPL21P121, RP11-18B3.3, RB1CC1,
ILRUN, ATP6V0E1, RP11-14I17.1, ALKBH1, PPT1, FREY1, TAF5, ULBP2, IQCJ, CEP295NL, LRTM3, TMBIM6, PPP2R2A, SAMD8, PRNP, PRDX3P3, TAF4B, ZNF280A, ZNF473, ERF, CKS1BP3, GNL2, AMDHD2, ADAM20, CLTC,
TSC1, FOXN2, RPS26P6, LRRC37A15P, GLMP, ALOXE3, ZBTB6, GNPDA1, LAMP2, AGFG1, SCML1, TRMT61A, TUBB2A, CTBP2P8, AL365181.1, WDR26, YOD1, EAF1, RAD18, POU4F3, AC006486.9, TEAD1, UBXN7, RP11-635N19.2, KLHL26,
MICU1, RNF185, MED26, ZNF695, CCNT2, RP11-156P1.2, UTP20, CNTF, FAM53C, MTATP6P19, OR7E100P, FTH1P15, DMRTA1, TSC22D2, DNTTIP2, CHD1, EIF3FP1, RNF103-CHMP3, THOC6, OCLM, DIP2B, HUS1, FOXD1, SLC43A1, BAGE2,
MTCYBP32, LSMEM1, ODC1, MARK2P17, HNRNPK, RARA, DDX6, TGIF2-RAB5IF, HIF1A, RPSAP52, RBM48P1, FNIP1, ATP13A3, TRMT1, AC010240.2, LINGO3, MAP1LC3B, RCOR1, ENTPD7, NPTN, AMOTL2, PHLDA2, ZBTB43, TAF2, RP11-201O14.1,
FERP1, CDC25C, HMGB1P7, MOB1A, ZNF300, ZSWIM6, LGALS8, AC068491.3, OGFOD1P1, MEX3B, YRDC, UBE2S, NUTM2E, PMAIP1, RAB8B, ZBED6, RAB3B, FKBP15, POU2F1, CLDND1, AL590235.1, TRPC4, PAQR3, ZNF787, KRT18P4
